microRNA set: carboxylic acid catabolic process (GO:0046395)
Species: Homo sapiens
Database: miEAA, GO Annotations indirect mature

microRNAs (26):
- hsa-miR-1285-3p
- hsa-miR-196a-3p
- hsa-miR-3187-5p
- hsa-miR-335-5p
- hsa-miR-340-3p
- hsa-miR-4684-5p
- hsa-miR-4793-3p
- hsa-miR-4797-5p
- hsa-miR-508-5p
- hsa-miR-5186
- hsa-miR-5189-5p
- hsa-miR-548c-3p
- hsa-miR-5586-3p
- hsa-miR-612
- hsa-miR-616-3p
- hsa-miR-6512-3p
- hsa-miR-661
- hsa-miR-6720-5p
- hsa-miR-6771-3p
- hsa-miR-6827-3p
- hsa-miR-6849-3p
- hsa-miR-6860
- hsa-miR-759
- hsa-miR-766-3p
- hsa-miR-7703
- hsa-miR-939-3p
